Organism: Homo sapiens
Source: Enrichr library ChEA 2022
Set type: target genes near binding peaks of a transcription factor in ChIP experiments
Resource: https://maayanlab.cloud/chea3/

Genes (1539):
PARD6G, SWAP70, ANKRD39, RPS26, RUMY1, SAA4, GCK, TBPL2, PHRF1, SPSB1, SEL1L, CCDC86, SOX30, FAM24B, ZNF217, SYT2, UNC45B, AGTRAP, YWHAE, NTNG2, CALM1, MGAT5, GBP2, EIF5A, PPP2R5C,
LDB2, CLCN5, KLF14, RBX1, ARHGEF12, ENKUR, CD72, CPAMD8, ASB8, E2F2, SLC16A9, UBE2Z, ARHGDIB, SYNE1, CDC42SE2, SSBP4, DHDDS, CDC42EP2, TBC1D16, SCN8A, CLCN6, SRP19, AMBN, LGALS9C, CALML6,
HUS1B, FOLH1, TDO2, OR10J5, RNF212, PCF11, ARL4C, DMRTA2, CCNI2, TGM7, FAHD2A, TMCC3, STK40, CCDC50, ZNF737, PROM2, COX16, INPP5A, OR4X2, TRIM7, LARS2, MAMDC2, ADORA2A, TTLL1, PAK6,
ZNF624, SLC39A10, LHX6, ACTR1B, WDR33, EIF3H, SRPRB, ZNF391, MAFK, OR4D10, PAQR3, KRTAP3-1, HCST, NKD2, ZNF274, LCT, EMILIN2, HLA-DRA, ZNF780B, HSD11B1, SLC30A1, SUMO2, SLC1A1, HOPX, ALG12,
CCDC110, SETMAR, G6PC2, DHRS3, IGF2, ZNF567, MAEA, HMG20A, GBX1, TXNDC15, RNF216, SDHD, GUCY2F, IL17RA, CWC22, GRIK2, TIMP2, TMCO1, GALNT2, CEBPG, VTA1, AMZ2, TJP1, BLID, TC2N,
SLC35D1, EEIG1, KDM2A, ALOX12, UPK3B, ZNF598, TTC33, TRIB2, ASIP, ZNF669, ARHGEF11, DUX4, AKR1C4, SOS1, CDC6, SFT2D2, ANKRD55, RGS13, AICDA, BLCAP, MED7, FUCA1, HSPA4, KRCC1, CCNL1,
KRT26, TNFRSF10D, ACAT2, BHMT, KLC2, RAB23, ARID1A, COL9A1, HCK, ETFB, FNIP1, CDK7, BACE2, ZNF121, OR2D3, SPDYE3, GRPEL2, SLC9A8, OR10A7, FASLG, USP14, XIAP, TLR10, SAFB2, COMTD1,
CBLL1, PBLD, TMEM120B, DNAH5, UBE2C, CLEC2B, PIK3CB, USP40, RCN1, BCL9L, RILP, CLEC18B, ARHGAP4, TGOLN2, MRM1, BTRC, CLASP1, RASGRF2, OR4N2, CRYAA, MAL, B3GNT2, WDR73, TLX2, DDX46,
ZNF236, NGDN, ITLN1, GLCCI1, NMD3, SMARCD2, NMT2, SERPINC1, BAHCC1, DUSP3, RNF24, FRG1, OSM, ANAPC13, RASGEF1C, NR2E3, CADPS2, MAD2L1, STAMBP, SEMA4D, DYNLL2, ETV3, IGFL2, STAG3, GNPAT,
RNF213, MAP4K4, RPF1, RBM7, OR2B11, GABRG2, STAT1, DNAJB5, PKD1, ZNF407, KRT86, TRNAU1AP, RPL18A, SPHK1, OR10W1, GJB2, ROPN1L, SMARCA5, PRG3, DYRK2, MED27, PLK1, BTBD9, RBM41, SIRPD,
IL12RB2, FBXW7, ZNF442, CCDC7, CDC7, ADPGK, MFN2, ASAP3, NCOA7, TMEM229B, GCAT, EPN1, SPG11, AASDHPPT, STX19, APOL5, OR51M1, PTK2B, EPB41L5, NDUFB5, CASC3, ESF1, STAT4, SLC6A7, OR2T1,
DGCR6, LAMC2, CASP9, DEFB1, DDIT4, YIPF4, RPS6KB1, COG1, GGT1, NELL2, SRPX2, FCHO2, INTS8, RASL12, ZNF763, DEFB135, EHMT1, FABP9, TMOD3, AKAP11, RAD21L1, NFATC3, COG4, ZSWIM5, ALPK2,
NOL10, VILL, ZCCHC9, FAM167A, CHST6, GOT1, TBC1D19, IFNA5, WDR26, NADK, SCGB1A1, KIAA0408, OR6C76, PAPOLG, CHID1, SDCBP2, SEPHS2, LEKR1, ZNF600, CLPTM1L, ARMC2, LEFTY1, GDF15, GRIN2A, ALS2,
MAP3K10, BTN2A2, RASA4, MFN1, AZIN1, ACADS, SLC41A3, AHRR, NHEJ1, P2RY13, DPY19L1, CYP2U1, TRIM44, RPL29, TBC1D22B, GFRA3, CYSLTR2, MERTK, POLR2G, GFM1, AHSP, RREB1, RBM28, PPIE, DNAJC7,
STT3B, ZBED2, CRYZL1, SLC25A5, ARRDC5, RXFP1, MTMR10, UBE2G2, IVNS1ABP, KIF2A, LGALS2, TRIM67, CXXC4, FIGNL1, SLC15A3, MPP1, HSDL2, CMPK2, TRAT1, GRPR, MEGF11, GCC1, IP6K2, ZFP36, MPPED1,
CER1, RORA, SLMAP, FSTL4, MMP26, ZNF707, GMFB, SERPINA6, IFNA7, PPP1R9A, VPS13B, MTM1, PLCG1, PPFIA1, IL4R, HIF1A, NARF, KLHL31, CRTC3, NUP54, MLLT1, SIDT1, RBPJ, SART3, RAD52,
LRPAP1, WDR4, SPATA9, HIF1AN, GLDC, CD109, FZD7, FAM50B, BMP3, RNF168, RNASE2, RAPGEF5, CAMK2N1, OR52I1, SCRT2, PTGES3, HEPACAM2, HIP1R, DRD4, LIPK, NUDC, PROKR2, EID2, HS3ST1, ZNF710,
SLC36A4, MRGPRD, DCDC2, ZNF365, SUSD3, CAPN14, AGR2, MRI1, TAF11, TFAP4, GNG4, SETD7, CHPF2, ITGB1BP1, SPPL3, MUCL1, INA, KLHDC7B, CHCHD6, PON2, SVIL, STXBP3, RABGGTB, FBXO4, SRD5A3,
FCF1, OLFML3, HMOX2, FAM120AOS, DENR, SGMS1, GPN2, MMP25, IDS, ZNF611, DAOA, SUPV3L1, STEAP2, LYN, KRTAP9-3, GPRC6A, SMARCAD1, NEK6, ADRB1, TREM2, NANS, PGLYRP4, SEMA7A, WNK1, ZNF782,
ARID2, UGT2B15, PNP, CACHD1, PUM2, TTC8, ANKRD13C, COX11, RIMS1, EIF4G2, CYTH4, DDX59, ADAM32, TPPP, AEBP2, TCTN3, CRYGN, POGK, OR4K1, MYL4, EIF2AK2, TFG, GPR35, FMNL3, PDS5A,
LIN28B, IFT25, CCDC136, RAB11FIP3, TMEM91, TUBGCP5, PDAP1, TIMM9, DDX4, MRPS21, SLC16A1, SUV39H1, OR1S1, RSPH1, CCDC150, VPS4B, TAB2, CMTM7, FOXO3, TRRAP, PLEKHG1, AASDH, PTPN7, NSUN2, GPAM,
MRPL9, ZNF285, UTP3, OR5AN1, RPE65, ACTL9, ANKRD33B, CBX2, OR5M9, NPAS3, ADAMTS9, UBAC2, MTHFR, ACER3, TMEM132B, ZMYND12, IL18RAP, CNN1, TSPAN12, OR4F5, PDK2, SRP68, HTR1A, FAM156A, FYCO1,
OVGP1, ATF1, UHMK1, ODF2, PARP11, ATP10B, RIMS3, RHOBTB1, SULT1A4, AGGF1, IL18R1, CD82, TREML1, CPEB2, MPND, S100P, HELB, CD69, PGGT1B, TSC22D2, PEX2, OR51S1, B4GALT4, TMEM117, RHOBTB3,
MAPK11, ERCC6L, THEM4, ZDHHC21, ARL17B, ICA1, LMO2, RBM26, DHX8, CST9, MRPL44, SLC36A3, TMPRSS11E, RALBP1, PPA1, CBR3, HAPLN3, MMP15, FERD3L, SLC26A6, SPINK8, OR2T2, ZNF460, TPD52L1, GRK5,
SSTR3, OR4K13, OR2F2, GALNTL5, TNC, PIGN, HSP90AB1, RUMY4, NCAPG2, PHF2, EGFLAM, GMDS, SLC25A28, CNTF, SYNGR1, TLR5, E2F7, HRH1, MSI2, TMEM17, PIP4K2C, TIPRL, ZBTB20, TMEM39A, CWC27,
PCYT1A, TMEM214, TMEM67, RNFT1, ZFYVE16, MBIP, MAPK9, HINT3, MED14, ZNF799, FKTN, MAT1A, TRIM37, RNF10, GRB2, PLCE1, MCOLN3, WNT8B, LPIN1, CYP46A1, RFX3, NDP, TIGD2, TLE4, MEX3C,
FAM162B, FBXW4, GFRAL, RASAL3, HPS3, MSH3, B3GALT2, MPPE1, USP19, FABP3, RILPL1, ACOT12, UBIAD1, API5, TTK, PDC, MB, HAUS3, HSPA14, VPS53, NACC1, GNA15, NUDCD3, IMPACT, CARD6,
HCG22, MRPL19, MRPL23, BCL2L1, AGFG1, OR2F1, LRRC25, FBXW8, USP37, TNFRSF10A, PDE4DIP, ST3GAL4, ABR, NDUFV2, PTGIS, ELL, SDC1, HLA-DRB1, GPA33, MYPOP, TDRD1, RCSD1, TMEM126B, BCKDHB, ACO1,
LILRB2, ALKBH5, FRAT2, PGM1, CRIPT, PLEKHB2, VGF, GOLIM4, GIMAP7, POLA1, RALB, ATP4A, TBCC, TMEM128, GOLGA7B, NUS1, WDR74, TMEM87A, LILRA4, ZNF692, CDKN2AIP, EEF1G, SNPH, MRGPRX4, LEO1,
WIPI1, KRT28, OR5K1, EXT2, DCK, CELSR2, SDHAF2, SMARCA2, CPPED1, NCAPG, PIGM, NBPF15, YPEL5, TFDP2, CRADD, ZNF439, SLAIN2, SULT1C2, FIP1L1, HES1, MATN2, PPP3R2, DCAF8, HLA-A, MAVS,
PURA, KCNQ3, ART1, LXN, NFKB1, PBX1, ANKRD31, ARIH1, HPGDS, PCBD1, GMPS, SEC61A1, DCLRE1B, PDGFRL, ZNF229, RECK, MYO18A, ACAD10, CPB2, HTT, UBXN10, GPCPD1, OTUD1, HK1, MFHAS1,
RFX4, CCNF, KCND3, SLC25A30, HES7, MAP2K6, FAM43A, ZFPM1, FYN, ZNF607, NIPBL, MFSD11, HTR5A, LCMT1, KRT25, ERMN, NLRP4, CST9L, KCNK1, OR1Q1, CDK6, PHF10, DCLRE1A, DAAM2, ADAM8,
PRR5L, OR8B4, FNDC8, HNF1A, RFWD3, PSAP, OR4C12, COX15, ADAMTSL4, KCNA4, CT45A2, USP24, TTC13, ADM2, ABCD2, CKS2, SENP5, IL10RB, EEPD1, FAM3D, CR1, IL22, OR6P1, PELI2, LPIN2,
VCX3B, ATXN7, RNF157, ATF3, HCRT, TSKS, PTCD3, ABCB7, ATP6V0E1, CLSTN1, TMEM120A, RPL10A, CHST2, PPP1R8, FOSL2, PPP1R3F, PYGB, PYGO1, LTA, ITGAX, PSMA6, PITX3, KLHL4, CRYBG3, RPN1,
LGALS9B, OTUD6B, ERRFI1, ZNF480, SNX16, AGTR1, MGAT1, COL12A1, KIF5B, HPN, SLC25A44, CDK11B, POP7, RAI14, SIRT6, VPS33B, TCEAL8, LIMS1, NAPEPLD, KDM2B, POC1A, SOCS7, PLEK, CNNM4, ZNF431,
TMEM167A, NLRP14, TNRC6C, HTR1D, PDCD2L, PMM1, RNF144A, SLC41A1, CETN1, DPM1, MED29, SIRT5, FBXO5, SEC14L5, HOMER1, CD74, NDFIP2, MAPKAPK5, PUF60, LOC93622, NIF3L1, GNB2, ZDHHC4, PRDM1, FITM1,
SGSM1, LMAN1, OCIAD2, IL32, OLFM2, BRD1, LDHAL6A, SERPIND1, DTHD1, PHOX2A, ZFAND6, INF2, DGCR6L, RAB3GAP1, BIRC2, SERINC1, RPS6KA5, ZC3H3, NUCB2, WDR5B, PAX9, LDHAL6B, DDX55, BMPR1A, SLC22A9,
PZP, KLHDC3, ARMCX1, HVCN1, GTF2A1, MSL1, PLEKHA6, MAD2L2, UBFD1, ZSCAN12, ANKRD36B, TMEM38A, ZSCAN21, DNMT1, SFXN4, CLDN9, DENND1A, MORN3, CEP78, FEZ2, ARMCX4, UBE4A, DYSF, MAGI3, ANO10,
PKNOX2, ARHGAP11A, TINAGL1, SLC35D3, POU2AF1, SLC4A5, RAB3GAP2, ENTPD5, CCT5, OR6M1, EHD3, TATDN1, SLC5A6, CTNNB1, RABIF, TROAP, TTC9B, NOSTRIN, SLC6A9, RAB30, OR52H1, BCL3, SPACA5B, SERPINB1, GNL2,
ZNF572, GOLT1A, OCEL1, PAFAH2, NECAB1, ATR, ZMYM6, RBBP4, GYS2, PARP9, DEFB115, PEPD, PEX19, FOXB2, TYRO3, BCL9, KLHDC2, HSPB3, IL23R, N4BP2L1, RPS27A, MCM5, BARX2, RBL1, IRAK4,
LRRC39, SSH2, LMLN, DZIP1, TRMT2B, CCDC77, OR2B6, CST7, TMEM182, PBX3, SHISA3, CCDC85A, C1QTNF8, HMG20B, TRIM48, STAC, SELL, PRSS16, FRG2, METAP2, PDCL3, CD5L, OR6A2, ARHGAP15, PPIL3,
PLS1, DHX9, ST8SIA4, NARS2, SAP30L, ANP32D, DLGAP4, GRB7, PIWIL1, PSMB9, HS6ST1, GPHRA, FRMD5, PLEKHB1, POLR1C, SLC16A13, CYP11B1, GPR84, PTPRN2, SF3B1, MRFAP1L1, USP38, ETS2, GDF6, SMAGP,
DMAP1, PTPN14, BAD, GABBR1, PDYN, OR5C1, ELFN2, CREM, AP2A1, CKMT2, SAR1B, NEK2, ARHGAP25, FRG2B, UBE2Q2, SEC31A, DPP7, USP43, CLGN, ACTR3B, LGALS7B, OR6T1, RPUSD4, LCOR, DHFR,
THBS4, POFUT3, ACOT7, MLNR, ACTL7A, FOXO1, F8, SLC40A1, KRT24, BRPF3, MICA, ST18, PCYT1B, ZNF318, NR4A2, BRAF, ZNF558, B3GNT8, AADACL4, FURIN, HCLS1, ZNF329, GAS6, NMT1, GPATCH4,
ITGB5, PAQR8, HP1BP3, SAP30, NLGN1, NOS3, RHOV, VWA2, MYO1B, PDCD6, TNFSF10, PRAMEF2, CACNB2, SAP18, WWP1, PRAMEF10, RASA3, SMNDC1, LIPJ, SNAP29, MDH1, ARHGAP17, PACS1, SAMD7, GIMAP2,
STK38, KPNA4, BRF1, PSG8, RAB3A, DSE, TMCO2, PRB3, TNNI2, S1PR4, PPP1CC, MAP4K5, CTSO, PHLDA2, FCRL2, LRRC58, PSMG1, STK32C, LANCL2, ATAD3A, TCF15, PXDNL, CA10, MICB, MPHOSPH8,
ATL2, SDHB, GLT8D1, EIF4A2, CCR4, RIOK2, PDE6A, OSGIN1, NPTN, TRIB1, MYO5A, UPF1, NBPF6, AKAP12, HDAC4, GPD2, OR51E1, LPAR3, TRIM62, GSTM5, CEP350, UTRN, GSR, ATP6V0A4, S100A11,
MXD3, PIK3C2A, SERPINI2, KCNMB1, SIRPG, PON1, OR2L3, OR5K3, GLS, FLOT1, SSU72, ZNF764, RPL30, LY86, KNDC1, LGR6, OR2L8, YPEL2, DNMBP, XPO5, CTR9, SNAPC1, ACTN3, ZNF281, STRN3,
LYG1, HTN1, CARD18, ADCK1, PMCH, ZFX, HHEX, RTN4RL2, BCL2L13, AGBL2, OR2AT4, SIKE1, ZBED3, NMUR1, ZNF346, SLC38A2, SLC39A13, NPR1, USP50, TSNAXIP1, STARD7, BLOC1S2, SLC35E1, SCUBE1, PPP3CC,
CBS, CDH7, PRPF38B, IVD, HDAC8, HSPA4L, PPP1R2, STRADB, IFT88, BNIP3L, MYO16, MARVELD1, ARL4A, NDUFS2, RBM38, MRPS23, TH, STRN4, WIPF1, AKT3, OTUB2, TOMM40, ABCB10, CLEC2D, SCPEP1,
ZNF222, INSIG1, NGB, DIO2, PODNL1, ZNF599, GPR31, RABGAP1L, PIAS1, CLEC6A, SLC7A1, UBE2H, LIMS2, CSF2, CHMP5, MNDA, OR4F15, PTS, SLC22A5, TTLL8, CD180, DENND4B, CSNK2A1, FAM185A, DDOST,
SMAD6, C1QTNF9, MOXD1, EYA3, TRAF3IP3, OPTC, NBPF10, SMR3A, ATP8B1, ZNF182, MALT1, SCIN, TNR, RGS1, MMS19, GATAD2B, COL23A1, FANK1, CD4, SPN, EMX2, LDLRAD2, SMAD1, SLC6A15, CD226,
ZP2, CACNG3, PRKDC, RGMB, E2F6, RAB21, SPATA6, GSDMA, PFDN4, NKD1, ZNF383, ATP2C1, PRKCQ, ZSWIM7, SEC63, DENND2D, UBR1, UBE2I, NFU1, ZBTB39, CDC25B, SCOC, KMO, ZIC1, GOLGA7,
NIPAL4, LRRC37A2, DMXL1, SNX2, KRABD3, THAP8, CSF2RA, SNX20, GPR88, LTV1, DUSP14, ITGA4, STK3, FRG2C, LCP1, GOLGA8B, GJA10, DHX35, PLD3, CNTROB, RPE, DYNC1I2, TNK2, LIG3, MRC2,
MTMR2, BTLA, PPP1R3B, DNAJB11, ZNF2, ENG, CFHR2, HLA-E, SLAMF1, PLCXD2, ERN1, FAM20B, NUCLEOLIN, LRIG1, CTDSP1, CCDC97, SLC46A3, DEFB110, UBE2G1, KPNB1, EXOSC3, OR3A2, MTSS1, LHPP, OR5AU1,
ARHGEF18, DHX15, THADA, FOXF2, DPH3, UNG, SCEL, OR10G7, INSL6, TNKS, MEAF6, NBPF3, CFHR1, FBXL3, NCOA2, INPP5D, NFE2, CDKN1A, TEKTL1, ZNF750, EML2, IL17D, CHD3, KRTAP5-3, IL21R,
PTPRK, TMX1, FFAR1, SOX7, DRD3, CTDP1, IRF2BP2, PMF1, PTBP2, GIPC2, AUH, METTL8, ENPP5, EDEM1, U2AF1, IQCJ, FAM184A, LRRC28, YLPM1, CYP1A2, ZFAND2A, ANKRD52, NOX1, CCL26, PPM1B,
CDKL4, RBM17, RAB11FIP1, CCDC146, COMMD6, ZNF672, DDN, ZNF492, KRT73, CDC50A, CAMK2D, EHD4, UBR7, PARP15, NHP2, ARID5A, MAT2A, TMEM50A, GGCT, KIAA1328, TREH, EBP, SPACA1, SERPINE2, MPV17,
CT47B1, CFD, XRCC4, ZNF585A, DBT, NRIP3, GAN, CTSB, KCNN4, CTSC, NQO1, KLHL14, APOF, ELAVL4, LAMC1, RANBP3L, KCNMB4, FOXP4, ALOX5AP, KDELR1, RELT, CRISPLD2, MIER2, SH3GLB1, TEAD4,
AGTR2, MRPS12, RMND5B, ATG16L2, CCT2, NFKBIA, QSOX1, DNAJC6, HHLA2, MAPK1, IL5, CRLS1, RIOK3, B3GAT3, CORIN, TPST1, BIN3, SLCO5A1, RANGAP1, SAMSN1, ZNF705G, CUL3, ASPH, ANO2, KIF3B,
MBD3L5, KDM6A, LCE3E, THG1L, PROZ, ZC3H4, ZNF706, TRIM9, USP13, OR5T2, APOC1, SPINK1, BRCA2, ST3GAL1, PIM1, SMN2, UBE2F, PAX5, LRRTM2, NPFF, HSPBAP1, PEX7, UCP2, AATF, CSNK1G3,
PMAIP1, SLAIN1, TDRKH, CPNE5, HMGA1, CD8B, ANKRD46, XPO1, TSC1, PSMC1, KCNH1, RAD50, RAB3C, ASGR1

Gene list: GATA3 26560356 Chip-Seq TH1 Human
Study: PMID:26560356
